Organism: Homo sapiens
Source: Harmonizome dataset DISEASES Text-mining Gene-Disease Association Evidence Scores
Set type: disease
Association: gene-disease associations from automated text-mining of biomedical literature
Measurement: association by text-mining

Genes (10):
- SSX2B (SSX family member 2B)
- NTRK3 (neurotrophic receptor tyrosine kinase 3)
- GAB2 (GRB2 associated binding protein 2)
- SS18 (SS18 subunit of BAF chromatin remodeling complex)
- PI3 (peptidase inhibitor 3)
- ETV6 (ETS variant transcription factor 6)
- TYRO3 (TYRO3 protein tyrosine kinase)
- RET (ret proto-oncogene)
- SRC (SRC proto-oncogene, non-receptor tyrosine kinase)
- STAT3 (signal transducer and activator of transcription 3)

Gene set: cellular congenital mesoblastic nephroma
